Uncharacterized-14 iModulon
Pseudomonas aeruginosa PAO1, iModulonDB, dataset precise411

Category: Uncharacterized
Method: independent component analysis of an RNA expression compendium
Expression variance explained: 1.01%

Member genes:
- PA0039: hypothetical protein [Function unknown]
- ahpC (PA0139): alkyl hydroperoxide reductase [Post-translational modification, protein turnover,and chaperones]
- pasP (PA0423): hypothetical protein [Function unknown]
- PA0456: cold-shock protein [Transcription]
- rsmA (PA0905): carbon storage regulator [Translation, ribosomal structure and biogenesis]
- oprL (PA0973): peptidoglycan associated lipoprotein OprL [Cell wall/membrane/envelope biogenesis]
- PA1041: hypothetical protein [Cell wall/membrane/envelope biogenesis]
- PA1244: hypothetical protein
- PA1323: hypothetical protein [Signal transduction mechanisms]
- ansB (PA1337): glutaminase-asparaginase [Amino acid transport and metabolism]
- sucC (PA1588): succinyl-CoA ligase subunit beta [Nucleotide transport and metabolism]
- oprF (PA1777): outer membrane porin F [Cell wall/membrane/envelope biogenesis]
- PA2109: hypothetical protein [Function unknown]
- catA (PA2507): catechol 1,2-dioxygenase [Secondary metabolites biosynthesis, transport, and catabolism]
- infC (PA2743): translation initiation factor IF-3 [Translation, ribosomal structure and biogenesis]
- oprI (PA2853): outer membrane lipoprotein OprI [Function unknown]
- acpP (PA2966): acyl carrier protein [Lipid transport and metabolism]
- PA3040: hypothetical protein [Function unknown]
- rmf (PA3049): ribosome modulation factor [Translation, ribosomal structure and biogenesis]
- PA3326: ATP-dependent Clp protease proteolytic subunit [Post-translational modification, protein turnover,and chaperones]
- PA3691: hypothetical protein [Cell wall/membrane/envelope biogenesis]
- lptF (PA3692): outer membrane porin F [Cell wall/membrane/envelope biogenesis]
- PA3786: hypothetical protein [Function unknown]
- PA4141: hypothetical protein
- rpmJ (PA4242): 50S ribosomal protein L36 [Translation, ribosomal structure and biogenesis]
- PA4351: acyltransferase [Lipid transport and metabolism]
- PA4352: hypothetical protein [Signal transduction mechanisms]
- ftsZ (PA4407): cell division protein FtsZ [Cell cycle control, cell division, chromosome partitioning]
- PA4463: hypothetical protein [Translation, ribosomal structure and biogenesis]
- pilA (PA4525): type 4 fimbrial protein PilA [Cell motility]
- PA4578: hypothetical protein [Function unknown]
- PA4607: hypothetical protein [Function unknown]
- PA4739: hypothetical protein [Function unknown]
- PA4874: hypothetical protein [Function unknown]
- algP (PA5253): alginate regulatory protein AlgP [Energy production and conversion]
